osteogenesis imperfecta type 12
Homo sapiens, GenCC gene-disease validity submissions

Identifier: MONDO:0013460

Genes (1):
- SP7 (Sp7 transcription factor): limited (autosomal recessive, Ambry Genetics); strong (autosomal recessive, Labcorp Genetics (formerly Invitae)) PMID:11792318 PMID:20579626; strong (autosomal recessive, PanelApp Australia) PMID:20579626 PMID:29382611
